Organism: Homo sapiens
Source: Harmonizome dataset Pathway Commons Protein-Protein Interactions
Set type: interacting protein
Association: protein-protein associations from low-throughput or high-throughput protein-protein interaction data
Measurement: association by data aggregation

Genes (14):
ACTB, ASH2L, DPY30, KDM6A, KMT2B, KMT2C, NCOA6, PAXIP1, PRDX2, RBBP5, TLE1, TLE2, TP53BP1, WDR5

Gene set: UTY
ubiquitously transcribed tetratricopeptide repeat containing, Y-linked. This gene encodes a protein containing tetratricopeptide repeats which are thought to be involved in protein-protein interactions. The encoded protein is also a minor histocompatibility antigen which may induce graft rejection of male stem cell grafts. A large number of alternatively spliced transcripts have been observed for this gene, but the full length nature of some of these variants has not been determined. [provided by RefSeq, Apr 2012] (NCBI Entrez Gene Database, 7404)
Link: http://www.ncbi.nlm.nih.gov/gene/7404
